phosphatidate cytidylyltransferase activity
Nakaseomyces glabratus CBS 138, Gene Ontology annotations

Catalysis of the reaction: CTP + phosphatidate = diphosphate + CDP-diacylglycerol.

Identifier: GO:0004605
Synonyms: CDP-diacylglycerol synthase activity; CDP-diglyceride diphosphorylase activity; CDP-diglyceride pyrophosphorylase activity; CDP-diglyceride synthase activity
Parent terms: is a cytidylyltransferase activity
Aspect: molecular function
Evidence codes: IEA electronic annotation

Genes annotated directly (1):
- CAGL0G03861g: enables, IEA
